Gene list: GOBP_INTRACELLULAR_ZINC_ION_HOMEOSTASIS
Species: Mus musculus
Database: MSigDB 2026.2.Mm, GO biological process
Description: intracellular zinc ion homeostasis
Exact source: GO:0006882

Members (32):
- Ap3b2 (adaptor-related protein complex 3, beta 2 subunit)
- Slc39a7 (solute carrier family 39 (zinc transporter), member 7)
- Tmc8 (transmembrane channel-like gene family 8)
- Mt2 (metallothionein 2)
- Slc39a6 (solute carrier family 39 (metal ion transporter), member 6)
- Ap3b1 (adaptor-related protein complex 3, beta 1 subunit)
- Mcoln1 (mucolipin 1)
- Mt1 (metallothionein 1)
- Zng1 (Zn regulated GTPase metalloprotein activator 1)
- Slc39a5 (solute carrier family 39 (metal ion transporter), member 5)
- Sco1 (SCO1 cytochrome c oxidase assembly protein)
- Slc39a13 (solute carrier family 39 (metal ion transporter), member 13)
- Slc30a7 (solute carrier family 30 (zinc transporter), member 7)
- Atp13a2 (ATPase type 13A2)
- Slc30a10 (solute carrier family 30, member 10)
- Atp7b (ATPase, copper transporting, beta polypeptide)
- Slc39a4 (solute carrier family 39 (zinc transporter), member 4)
- Slc39a14 (solute carrier family 39 (zinc transporter), member 14)
- Slc30a2 (solute carrier family 30 (zinc transporter), member 2)
- Mt4 (metallothionein 4)
- Slc30a1 (solute carrier family 30 (zinc transporter), member 1)
- Slc39a9 (solute carrier family 39 (zinc transporter), member 9)
- Slc30a8 (solute carrier family 30 (zinc transporter), member 8)
- Mt3 (metallothionein 3)
- Slc30a9 (solute carrier family 30 (zinc transporter), member 9)
- Slc1a1 (solute carrier family 1 (neuronal/epithelial high affinity glutamate transporter, system Xag), member 1)
- Tmem163 (transmembrane protein 163)
- Slc39a10 (solute carrier family 39 (zinc transporter), member 10)
- Slc30a5 (solute carrier family 30 (zinc transporter), member 5)
- Hps1 (HPS1, biogenesis of lysosomal organelles complex 3 subunit 1)
- Tmc6 (transmembrane channel-like gene family 6)
- Slc39a8 (solute carrier family 39 (metal ion transporter), member 8)
